Set: MKS complex
Species: Homo sapiens
Database: Enrichr library Jensen COMPARTMENTS
Set type: proteins located in a subcellular compartment
Resource: http://compartments.jensenlab.org/

Genes (11):
- AHI1 (Abelson helper integration site 1)
- B9D1 (B9 domain containing 1)
- B9D2 (B9 domain containing 2)
- CC2D2A (coiled-coil and C2 domain containing 2A)
- CEP290 (centrosomal protein 290)
- MKS1 (MKS transition zone complex subunit 1)
- TCTN2 (tectonic family member 2)
- TMEM17 (transmembrane protein 17)
- TMEM216 (transmembrane protein 216)
- TMEM231 (transmembrane protein 231)
- TMEM67 (transmembrane protein 67)
